Disease: Factor 8 deficiency, acquired
Species: Homo sapiens
Database: DisGeNET, all sources
UMLS: C0272325
Class: Disease or Syndrome

Score 0.3 or more (1):
F8

Score 0.1 to 0.3 (1):
COX8A

Score below 0.1, mostly text-mined (9):
- CPB2 (carboxypeptidase B2)
- DPP4 (dipeptidyl peptidase 4)
- F2 (coagulation factor II, thrombin)
- IFNG (interferon gamma)
- IGHG3 (immunoglobulin heavy constant gamma 3 (G3m marker))
- LTA (lymphotoxin alpha)
- TNF (tumor necrosis factor)
- VWF (von Willebrand factor)
- OBI1 (ORC ubiquitin ligase 1)
